Organism: Mus musculus
Source: TFLink, small- and large-scale evidence (part 3 of 3)

Targets, continued:
Psen1 Psen2 Psenen Psg17 Psg18 Psg29 Psip1 Pskh1 Psma1 Psma2 Psma3 Psma4 Psma5 Psma6 Psma8 Psmb1 Psmb2 Psmb3 Psmb5 Psmb6 Psmb7 Psmc1 Psmc2 Psmc3 Psmc3ip
Psmc4 Psmc6 Psmd1 Psmd11 Psmd12 Psmd13 Psmd2 Psmd3 Psmd4 Psmd5 Psmd6 Psmd7 Psmd8 Psmd9 Psme1 Psme2 Psme3 Psme3ip1 Psme4 Psmf1 Psmg1 Psmg2 Psmg3 Pspc1 Psph
Pstk Ptar1 Ptbp1 Ptbp2 Ptbp3 Ptcd1 Ptcd2 Ptch1 Ptdss1 Ptdss2 Pten Ptger1 Ptges2 Ptges3 Ptges3l Ptgfr Ptgfrn Ptgir Ptgr1 Pth1r Ptk6 Ptma Ptms Ptov1 Ptp4a1
Ptp4a2 Ptpa Ptpdc1 Ptpn11 Ptpn13 Ptpn18 Ptpn2 Ptpn21 Ptpn22 Ptpn23 Ptpn3 Ptpn6 Ptprc Ptpre Ptprf Ptprg Ptprj Ptprk Ptprs Ptrh1 Ptrh2 Pttg1ip Puf60 Pum2 Pura
Purg Pus3 Pus7 Pusl1 Pvr Pwp1 Pwwp2a Pwwp3a Pxdn Pxk Pxmp4 Pxn Pxylp1 Pycr1 Pycr2 Pycr3 Pygo2 Pym1 Pyroxd1 Pyurf Qars1 Qdpr Qki Qpctl Qrfp
Qrich1 Qrich2 Qrsl1 Qsox1 Qsox2 Qtgal Qtrt1 Qtrt2 R3hdm1 R3hdm2 Rab11a Rab11b Rab11fip1 Rab11fip2 Rab11fip3 Rab12 Rab14 Rab15 Rab18 Rab1a Rab23 Rab28 Rab29 Rab2b Rab32
Rab33b Rab34 Rab36 Rab39a Rab3b Rab3gap1 Rab3gap2 Rab3il1 Rab40c Rab4b Rab5a Rab5b Rab5if Rab6a Rab7 Rab8a Rabac1 Rabep2 Rabepk Rabgap1 Rabgap1l Rabggta Rabggtb Rabif Rabl2
Rabl3 Rabl6 Rac1 Rac3 Rad18 Rad21 Rad23a Rad23b Rad50 Rad51ap1 Rad51ap2 Rad51b Rad51c Rad52 Rad54b Rad54l Rad54l2 Rad9a Rad9b Radil Rae1 Raet1d Raet1e Raf1 Rai1
Rai2 Rala Ralb Ralbp1 Ralgapa1 Ralgapa2 Ralgapb Ralgds Ralgps1 Ralgps2 Raly Ralyl Ramac Ramp2 Ranbp1 Ranbp10 Ranbp17 Ranbp2 Ranbp3 Ranbp6 Rangap1 Rangrf Rap1gap Rap1gap2 Rap2a
Rap2c Rapgef1 Rapgef2 Rapgef3 Rapgef5 Rapgef6 Raph1 Rara Rarres1 Rars1 Rars2 Rasa1 Rasa2 Rasa3 Rasa4 Rasal1 Rasal2 Rasgrp2 Rasgrp4 Rasip1 Rasl2-9 Rassf1 Rassf2 Rassf5 Rassf7
Raver1 Rb1 Rb1cc1 Rbak Rbbp4 Rbbp5 Rbbp6 Rbbp7 Rbbp8 Rbck1 Rbfa Rbfox3 Rbks Rbl2 Rbm10 Rbm11 Rbm12 Rbm12b1 Rbm12b2 Rbm15 Rbm17 Rbm18 Rbm19 Rbm22 Rbm25
Rbm26 Rbm27 Rbm28 Rbm33 Rbm34 Rbm38 Rbm39 Rbm4 Rbm42 Rbm43 Rbm44 Rbm46 Rbm47 Rbm48 Rbm4b Rbm5 Rbm7 Rbm8a Rbms1 Rbmx Rbp4 Rbpj Rbpjl Rbpms Rbpms2
Rbsn Rbx1 Rc3h1 Rc3h2 Rcan1 Rcan3 Rcbtb2 Rcc1l Rccd1 Rcl1 Rcn3 Rcor1 Rdh1 Rdh11 Rdh13 Rdh16f1 Rdh16f2 Rdh5 Rdm1 Rec114 Recql Recql4 Recql5 Reep2 Reep3
Reep5 Reep6 Reg3a Reg4 Relb Relch Relt Renbp Repin1 Reps1 Reps2 Rer1 Rergl Resf1 Rest Ret Retnlb Retreg1 Retreg2 Rev1 Rev3l Rex1bd Rexo1 Rexo2 Rexo5
Rfc1 Rfc2 Rfc3 Rfc4 Rfc5 Rfesd Rflna Rfpl4b Rftn2 Rfwd3 Rfx1 Rfx2 Rfx3 Rfx4 Rfx5 Rfx7 Rfx8 Rfxank Rfxap Rgl2 Rgmb Rgs10 Rgs12 Rgs2 Rgs3
Rgs5 Rgs6 Rgs7 Rgs7bp Rgs9 Rgsl1 Rhbdd1 Rhbdd2 Rhbdf2 Rhbdl2 Rhbdl3 Rhd Rheb Rhebl1 Rhoa Rhob Rhobtb1 Rhot1 Rhot2 Rhov Rhox2h Rhpn1 Rhpn2 Ribc1 Ric1
Ric3 Ric8a Rida Rigi Rilpl1 Rilpl2 Rimbp2 Rimbp3 Rimkla Rimklb Rims3 Rin2 Rint1 Riok1 Riok2 Riox1 Riox2 Ripor2 Ripply1 Rit1 Rita1 Rlf Rln1 Rmc1 Rmdn1
Rmdn3 Rmi1 Rmnd5a Rmnd5b Rnase1 Rnase12 Rnase4 Rnaseh1 Rnaseh2a Rnaseh2c Rnasek Rnasel Rnf10 Rnf103 Rnf111 Rnf115 Rnf121 Rnf123 Rnf126 Rnf13 Rnf133 Rnf138 Rnf14 Rnf141 Rnf144a
Rnf144b Rnf145 Rnf146 Rnf149 Rnf157 Rnf167 Rnf17 Rnf170 Rnf181 Rnf187 Rnf19a Rnf19b Rnf2 Rnf212 Rnf214 Rnf220 Rnf24 Rnf25 Rnf26 Rnf31 Rnf32 Rnf34 Rnf38 Rnf4 Rnf40
Rnf44 Rnf5 Rnf6 Rnf7 Rnf7l Rnf8 Rnft2 Rngtt Rnls Rnpep Rnps1 Ro60 Robo3 Rogdi Ropn1l Rorc Rp2 RP23-233O1.1 Rpa3 Rpain Rpap3 Rpe Rpf2 Rpgrip1 Rpgrip1l
Rpia Rpl10 Rpl10l Rpl11 Rpl13 Rpl13a Rpl14 Rpl15 Rpl18 Rpl18a Rpl19 Rpl21 Rpl22 Rpl22l1 Rpl23 Rpl24 Rpl26 Rpl27 Rpl27a Rpl28 Rpl29 Rpl3 Rpl30 Rpl31 Rpl34
Rpl35a Rpl36 Rpl36a Rpl37 Rpl37a Rpl38 Rpl41 Rpl5 Rpl6 Rpl7 Rpl7a Rpl7l1 Rpl9 Rplp0 Rplp2 Rpn1 Rpn2 Rpp14 Rpp21 Rpp30 Rprd1b Rprd2 Rps12 Rps13 Rps14
Rps15 Rps15a Rps17 Rps18 Rps19 Rps19bp1 Rps2 Rps20 Rps23rg1 Rps25 Rps26 Rps27a Rps27l Rps28 Rps29 Rps3 Rps3a1 Rps5 Rps6 Rps6ka1 Rps6ka5 Rps6ka6 Rps6kb1 Rps6kb2 Rps6kc1
Rps7 Rps8 Rps9 Rptor Rpusd1 Rpusd2 Rpusd3 Rpusd4 Rrad Rraga Rragb Rragc Rrbp1 Rreb1 Rrh Rrm1 Rrm2 Rrn3 Rrp1 Rrp15 Rrp1b Rrp36 Rrp7a Rrp8 Rrp9
Rrs1 Rs1 Rsad1 Rsbn1 Rsf1 Rskr Rsl1d1 Rsl24d1 Rslcan18 Rsph1 Rsph10b Rsph14 Rsph3b Rsph6a Rspry1 Rsrc1 Rsrc2 Rsrp1 Rtca Rtcb Rtel1 Rtf1 Rtf2 Rtkn2 Rtl6
Rtl8b Rtn1 Rtn3 Rtn4ip1 Rtn4rl1 Rtp3 Rtraf Rttn Rubcn Rufy1 Rundc1 Rundc3a Runx3 Rusf1 Ruvbl1 Ruvbl2 Rwdd1 Rwdd2a Rwdd3 Rwdd4a Rxfp4 Rxra Rxrb Rxylt1 Ryk
Ryr3 S100a10 S100pbp Saa1 Saal1 Sack1d Sack1e Sacm1l Sacs Sae1 Safb Safb2 Sall2 Sall4 Samd1 Samd10 Samd15 Samd4 Samd9l Samhd1 Samm50 Samtor Sanbr Sap30 Sap30bp
Sap30l Sar1a Saraf Sardh Sarm1 Sarnp Sars1 Sars2 Sart1 Sass6 Sat1 Satb1 Sav1 Saxo1 Saxo2 Saxo4 Saxo5 Saxo6 Sbds Sbf1 Sbf2 Sbno1 Sbsn Sc5d Scaf1
Scaf11 Scaf4 Scai Scamp1 Scamp2 Scamp3 Scamp4 Scap Scara3 Scara5 Scarb1 Scfd1 Scfd2 Scg2 Scgb1c1 Scgb2a2 Scgb2b26 Sclt1 Scly Scmh1 Scml4 Scn1a Scn2a Scn3a Scn8a
Scnm1 Scnn1g Sco1 Scoc Scp2 Scpep1 Scrib Scrn2 Scube2 Scube3 Scyl2 Scyl3 Sdad1 Sdcbp Sdccag8 Sde2 Sdf2 Sdf2l1 Sdf4 Sdhaf3 Sdhaf4 Sdhb Sdhc Sdhd Sdr16c5
Sdr42e1 Sdsl Sec11a Sec11c Sec13 Sec14l2 Sec14l4 Sec16a Sec22a Sec22b Sec23a Sec23b Sec23ip Sec24c Sec24d Sec31a Sec31b Sec61a1 Sec61a2 Sec61b Sec61g Sec62 Sec63 Secisbp2 Sel1l
Selenof Selenoh Selenoi Selenok Selenop Selenos Selenot Sell Selp Sem1 Sema3a Sema3c Sema3g Sema4b Sema4c Sema4f Sema4g Sema5b Sema6a Sema6b Sema6d Senp1 Senp3 Senp5 Senp6
Senp7 Senp8 Sephs1 Sephs2 Sepsecs Septin10 Septin14 Septin2 Septin4 Septin5 Septin6 Septin7 Septin8 Septin9 Serac1 Serbp1 Serf2 Serinc3 Serinc4 Serpina1f Serpina3b Serpina3m Serpina5 Serpina6 Serpinb1a
Serpinb6a Serpind1 Serpinf2 Serpini1 Sertad1 Sertad2 Sertad3 Sesn1 Sesn2 Sesn3 Set Setbp1 Setd1a Setd2 Setd5 Setdb2 Setx Sez6l Sez6l2 Sf1 Sf3a1 Sf3a2 Sf3a3 Sf3b1 Sf3b3
Sf3b5 Sf3b6 Sfi1 Sfpq Sfswap Sft2d1 Sftpa1 Sgca Sgcb Sgcd Sgce Sgf29 Sgk1 Sgk2 Sgk3 Sgms1 Sgo1 Sgo2 Sgpl1 Sgsh Sgsm1 Sgsm2 Sgsm3 Sgta Sh2b1
Sh2b3 Sh2d2a Sh2d5 Sh2d6 Sh3bp1 Sh3bp4 Sh3bp5 Sh3bp5l Sh3d19 Sh3gl1 Sh3glb1 Sh3glb2 Sh3kbp1 Shank1 Shank3 Sharpin Shb Shbg Shc1 Shc4 Shcbp1 She Shisa5 Shkbp1 Shmt1
Shmt2 Shoc1 Shoc2 Shpk Shprh Shq1 Shroom2 Shroom3 Siae Siah3 Sidt2 Siglecl2 Sigmar1 Sik1 Sik3 Sike1 Sil1 Simc1 Sin3a Sin3b Sinhcaf Sipa1l3 Sir2l1 Siral2 Sirpa
Sirt1 Sirt2 Sirt3 Sirt4 Sirt7 Siva1 Six1 Six5 Ska1 Ska2 Skap2 Skic2 Skic3 Skic8 Skida1 Skint7 Skint8 Skp1 Slain1 Slain2 Slbp Slc10a4 Slc10a5 Slc11a1 Slc11a2
Slc12a5 Slc12a6 Slc13a4 Slc13a5 Slc14a1 Slc15a4 Slc16a1 Slc16a10 Slc16a11 Slc16a3 Slc16a5 Slc16a9 Slc17a1 Slc17a4 Slc17a7 Slc17a8 Slc17a9 Slc19a2 Slc1a2 Slc1a5 Slc20a1 Slc22a12 Slc22a14 Slc22a15 Slc22a20
Slc22a22 Slc22a4 Slc22a5 Slc23a1 Slc23a2 Slc23a4 Slc24a2 Slc25a11 Slc25a12 Slc25a16 Slc25a17 Slc25a19 Slc25a21 Slc25a22 Slc25a23 Slc25a25 Slc25a26 Slc25a27 Slc25a3 Slc25a31 Slc25a32 Slc25a33 Slc25a34 Slc25a36 Slc25a38
Slc25a39 Slc25a40 Slc25a42 Slc25a44 Slc25a5 Slc25a51 Slc25a53 Slc26a11 Slc26a2 Slc26a5 Slc26a8 Slc27a1 Slc27a2 Slc27a3 Slc27a4 Slc27a6 Slc28a2b Slc29a1 Slc29a3 Slc29a4 Slc2a1 Slc2a13 Slc2a2 Slc2a3 Slc2a4
Slc2a5 Slc30a1 Slc30a2 Slc30a6 Slc30a9 Slc31a1 Slc33a1 Slc33a2 Slc34a2 Slc35a1 Slc35a2 Slc35a3 Slc35a5 Slc35b1 Slc35b2 Slc35b3 Slc35b4 Slc35c1 Slc35f3 Slc35f4 Slc35f5 Slc35h1 Slc36a1 Slc36a3 Slc37a1
Slc37a2 Slc37a3 Slc38a11 Slc38a2 Slc38a3 Slc38a9 Slc39a12 Slc39a13 Slc39a2 Slc39a3 Slc39a6 Slc39a7 Slc39a8 Slc39a9 Slc40a1 Slc41a1 Slc43a2 Slc44a4 Slc44a5 Slc45a4 Slc46a3 Slc47a1 Slc47a2 Slc4a1ap Slc4a2
Slc4a3 Slc4a4 Slc4a5 Slc4a7 Slc4a8 Slc52a2 Slc5a10 Slc5a11 Slc5a3 Slc5a4a Slc5a6 Slc5a8 Slc5a9 Slc60a2a Slc60a2b Slc66a1 Slc66a2 Slc66a3 Slc68a2 Slc6a12 Slc6a15 Slc6a16 Slc6a20a Slc6a20b Slc6a5
Slc6a9 Slc71a2 Slc72a1 Slc75a1 Slc7a1 Slc7a5 Slc8b1 Slc9a1 Slc9a4 Slc9a8 Slc9b1 Slc9c1 Slco1a4 Slco1a6 Slco1b2 Slco2a1 Slco3a1 Slco4a1 Slco6d1 Slf1 Slf2 Slfn4 Slfn5 Slfnl1 Slirp
Slit2 Slmap Slu7 Slx1b Slx4 Slx4ip Slx9 Smad4 Smap1 Smarca4 Smarca5 Smarcad1 Smarcal1 Smarcb1 Smarcc1 Smarcd1 Smarcd2 Smarcd3 Smarce1 Smc1a Smc2 Smc3 Smc4 Smc5 Smchd1
Smcr8 Smg5 Smg6 Smg7 Smg8 Smg9 Smim10l1 Smim12 Smim14 Smim15 Smim17 Smim18 Smim19 Smim22 Smim24 Smim29 Smim3 Smim30 Smim35 Smim45 Smim7 Smim8 Smlr1 Smn1 Smok2a
Smok2b Smox Smpd2 Smpd3 Smpd4 Smpd5 Smpdl3a Smpx Smr3a Smtn Smu1 Smyd2 Smyd4 Snai1 Snai2 Snai3 Snap23 Snap29 Snap47 Snap91 Snapc1 Snapc2 Snapc3 Snapc4 Snapc5
Sncb Snd1 Snf8 Snhg11 Snhg16 Snip1 Snn Snorc Snrk Snrnp200 Snrnp25 Snrnp27 Snrnp35 Snrnp40 Snrnp70 Snrpb Snrpb2 Snrpc Snrpd1 Snrpd2 Snrpd3 Snrpf Snrpg Sntb2 Sntg1
Snu13 Snx1 Snx12 Snx15 Snx17 Snx18 Snx19 Snx21 Snx27 Snx29 Snx33 Snx4 Snx5 Snx6 Soat1 Soat2 Sobp Socs3 Socs6 Socs7 Sod2 Sohlh1 Son Sorbs2 Sorcs2
Sorcs3 Sorl1 Sos2 Sowahc Sox11 Sox12 Sox14 Sox15 Sox17 Sox30 Sox4 Sox7 Sp1 Sp140 Sp140l2 Sp2 Sp3 Spa17 Spaca1 Spaca3 Spaca4 Spaca6 Spaca7b Spaca9 Spag11
Spag16 Spag17 Spag4 Spag5 Spag9 Spanxn4 Spata1 Spata16 Spata19 Spata20 Spata22 Spata24 Spata2l Spata3 Spata31d1c Spata31e2 Spata31f3 Spata33 Spata4 Spata45 Spata6 Spata6l Spatc1 Spatc1l Spats2
Spc24 Spc25 Spcs1 Spcs2 Spdef Spdl1 Spdye4a Spdye4b Specc1 Specc1l Speer2 Speer3 Speer4a1 Speer4c1 Speer4e1 Speer4e2 Speer4f2 Spef1 Spef2 Speg Spg11 Spg7 Sphk2 Spi1 Spice1
Spin1 Spink10 Spire2 Spmap2l Spmip10 Spmip6 Spmip7 Spmip8 Spmip9 Spns1 Spns2 Spocd1 Spopl Spout1 Sppl2b Sppl2c Spred2 Spred3 Spring1 Sprr2i Sprr2j-ps Sprtn Spry1 Spryd3 Spryd7
Spsb2 Spsb3 Spta1 Sptan1 Sptbn1 Sptbn4 Sptlc2 Sptssa Spty2d1 Spz1 Sqor Sqstm1 Sra1 Srarp Srcap Srd5a1 Srd5a3 Srebf1 Srek1ip1 Srf Srgap1 Srgap2 Srgap3 Srgn Srl
Srm Srp14 Srp19 Srp68 Srp72 Srp9 Srpk1 Srpk2 Srpra Srprb Srrm1 Srrm2 Srrm3 Srrt Srsf1 Srsf10 Srsf11 Srsf19 Srsf2 Srsf3 Srsf5 Srsf6 Srsf7 Srsf9 Ss18l2
Ssbp1 Ssbp2 Ssbp3 Ssh1 Ssh2 Ssmem1 Ssna1 Sspn Sspo Ssr1 Ssr3 Ssr4 Sstr4 Sstr5 Ssu72 Ssx2ip St13 St3gal5 St3gal6 St6galnac1 St6galnac2 St6galnac3 St6galnac6 St7l St8sia4
Stac2 Stag1 Stag3 Stam Stam2 Stambpl1 Stap1 Star Stard3nl Stard4 Stard7 Stard9 Stat3 Stat5a Stat5b Stau1 Stau2 Stc2 Steap2 Stfa3 Stil Stimate Stk11 Stk11ip Stk17b
Stk25 Stk26 Stk32c Stk33 Stk35 Stk36 Stk38l Stk39 Stk4 Stk40 Stkld1 Stn1 Stom Stoml1 Stoml2 Ston2 Stox1 Stpg1 Stra8 Stradb Strap Strbp Strc Strip1 Strip2
Strn Strn3 Strn4 Stt3a Stt3b Stx12 Stx18 Stx4a Stx5a Stx6 Stx7 Stxbp1 Stxbp3 Stxbp4 Stxbp5 Stxbp5l Stxbp6 Styk1 Styx Styxl1 Sub1 Sucla2 Suclg1 Suco Suds3
Sufu Sugct Sugp1 Sugp2 Sulf1 Sult1c1 Sult2a7 Sult2a8 Sumo2 Sumo3 Sun1 Sun3 Suox Supt20 Supt3 Supt5 Supt6 Supt7l Supv3l1 Surf1 Surf2 Surf4 Susd1 Susd3 Susd6
Suv39h1 Suz12 Sva Sval2 Svil Svip Svop Svopl Swi5 Swsap1 Swt1 Syce1 Syce1l Syce3 Sycp1 Sycp2 Syf2 Syk Sympk Syncrip Syne2 Syne4 Syngap1 Syngr1 Syngr2
Syngr4 Synj2 Synm Synpo Synrg Sypl1 Sypl2 Sys1 Syt11 Syt15 Syt8 Sytl1 Sytl2 Syvn1 Szrd1 T Taar3 Taar7a Tab1 Tab3 Tac4 Tacc3 Taco1 Tacstd2 Tada1
Tada3 Taf1 Taf10 Taf11 Taf13 Taf15 Taf1a Taf1b Taf1c Taf3 Taf4 Taf4b Taf5 Taf7 Taf7l2 Taf8 Taf9 Tafa1 Tafa2 Tamm41 Tango2 Tank Taok1 Taok2 Taok3
Tapbp Tapbpl Tapt1 Tarbp2 Tardbp Tarm1 Tars1 Tars2 Tars3 Tas1r1 Tas2r102 Tas2r119 Tas2r129 Tasor Tasor2 Tatdn1 Tatdn2 Tatdn3 Tax1bp1 Tbata Tbc1d10a Tbc1d10b Tbc1d13 Tbc1d14 Tbc1d17
Tbc1d19 Tbc1d20 Tbc1d21 Tbc1d22b Tbc1d23 Tbc1d24 Tbc1d2b Tbc1d31 Tbc1d5 Tbc1d9 Tbc1d9b Tbcb Tbcc Tbccd1 Tbcd Tbce Tbcel Tbck Tbl2 Tbl3 Tbp Tbpl1 Tbr1 Tbrg1 Tbx15
Tbx18 Tbx4 Tcaf2 Tcam1 Tcea1 Tcea2 Tceal8 Tcerg1 Tcf12 Tcf19 Tcf24 Tcf25 Tcf3 Tcf4 Tcf7l2 Tchp Tcim Tcirg1 Tcn2 Tcof1 Tcp1 Tcp11 Tcp11l2 Tcp11x2 Tcstv3
Tcta Tctn1 Tctn3 Tdg Tdh Tdo2 Tdp1 Tdrd12 Tdrd3 Tdrd9 Tdrkh Tdrp Tec Tecpr1 Tecr Tecta Tedc1 Tef Tefm Tek Tekt1 Tekt2 Tektl1 Telo2 Ten1
Tenm1 Tenm2 Tenm3 Tent2 Tent4b Tent5a Tent5b Tent5c Tep1 Tepsin Terf2 Terf2ip Tes Tesk1 Tesk2 Tesmin Tex10 Tex101 Tex12 Tex13a Tex13c2 Tex14 Tex16 Tex19.1 Tex2
Tex21 Tex29 Tex30 Tex36 Tex44 Tex46 Tex47 Tex50 Tex54 Tex55 Tex9 Tfam Tfap2c Tfap2d Tfb1m Tfb2m Tfcp2 Tfdp2 Tfeb Tfec Tfg Tfip11 Tfpi Tfpt Tfr2
Tfrc Tgfb1 Tgfb1i1 Tgfb2 Tgfbi Tgfbr1 Tgfbr3 Tgfbr3l Tgfbrap1 Tgif1 Tgm3 Tgs1 Tgtp1 Tgtp2 Thada Thap1 Thap11 Thap12 Thap2 Thap7 Thbd Thbs1 Thbs4 Them4 Them5
Thoc1 Thoc2 Thoc3 Thoc6 Thop1 Thra Thrap3 Thrb Thtpa Thumpd1 Thumpd2 Thumpd3 Thy1 Thyn1 Tia1 Tial1 Tiam1 Ticrr Tigar Tigd4 Tigd5 Timcc Timm10 Timm10b Timm13
Timm17b Timm21 Timm22 Timm23 Timm44 Timm50 Timm8a1 Timm8b Timm9 Timmdc1 Timp1 Timp3 Tinagl1 Tinf2 Tipin Tiprl Tjap1 Tjp1 Tjp3 Tk1 Tktl2 Tlcd1 Tlcd2 Tlcd3b Tlcd4
Tlcd5 Tle1 Tle2 Tle3 Tle4 Tle6 Tlk1 Tlk2 Tln1 Tlnrd1 Tlr2 Tm2d1 Tm2d2 Tm4sf5 Tm7sf2 Tm9sf4 Tm9sf5 Tma16 Tmbim4 Tmbim6 Tmbim7 Tmc4 Tmc5 Tmc6 Tmc7
Tmcc1 Tmcc2 Tmcc3 Tmco4 Tmco6 Tmed1 Tmed3 Tmed5 Tmed6 Tmed7 Tmed8 Tmed9 Tmem101 Tmem106b Tmem106c Tmem107 Tmem108 Tmem11 Tmem115 Tmem116 Tmem120b Tmem121b Tmem123 Tmem125 Tmem128
Tmem129 Tmem131 Tmem132a Tmem132d Tmem135 Tmem141 Tmem143 Tmem145 Tmem14a Tmem14c Tmem150c Tmem151a Tmem158 Tmem161b Tmem167 Tmem167b Tmem170 Tmem177 Tmem179 Tmem18 Tmem183a Tmem184a Tmem184b Tmem184c Tmem186
Tmem19 Tmem192 Tmem198 Tmem201 Tmem208 Tmem209 Tmem210 Tmem214 Tmem215 Tmem216 Tmem217 Tmem218 Tmem219 Tmem222 Tmem223 Tmem225 Tmem229b Tmem230 Tmem231 Tmem237 Tmem239 Tmem240 Tmem242 Tmem243 Tmem245
Tmem248 Tmem253 Tmem256 Tmem258 Tmem259 Tmem260 Tmem271rt Tmem273 Tmem33 Tmem38a Tmem38b Tmem39a Tmem39b Tmem40 Tmem41b Tmem43 Tmem45a2 Tmem50b Tmem52 Tmem54 Tmem59l Tmem60 Tmem62 Tmem63b Tmem63c
Tmem67 Tmem68 Tmem70 Tmem72 Tmem79 Tmem80 Tmem81 Tmem86a Tmem86b Tmem87a Tmem8b Tmem9 Tmem92 Tmem94 Tmem95 Tmie Tmigd1 Tmigd3 Tmod1 Tmod2 Tmod3 Tmod4 Tmprss12 Tmprss4 Tmprss7
Tmsb10 Tmt1a Tmt1a2 Tmt1b Tmtc2 Tmtc3 Tmub2 Tmx1 Tmx2 Tmx4 Tnfaip1 Tnfaip6 Tnfaip8l1 Tnfrsf13b Tnfrsf14 Tnfrsf18 Tnfrsf1a Tnfrsf22 Tnfrsf23 Tnfrsf4 Tnfrsf9 Tnfsf10 Tnip1 Tnip2 Tnk2
Tnks2 Tnni3 Tnnt2 Tnpo1 Tnpo3 Tnrc6b Tnrc6c Tns1 Tob1 Tob2 Toe1 Togaram1 Togaram2 Tollip Tom1 Tom1l1 Tom1l2 Tomm22 Tomm34 Tomm40 Tomm6 Tomm7 Top1 Top2a Top2b
Top3a Top3b Top6bl Topaz1 Topors Tor1a Tor1aip2 Tor3a Tox Tox2 Tox4 Tp63 Tpbpb Tpcn1 Tpcn2 Tpd52 Tpd52l1 Tpd52l2 Tpgs1 Tph2 Tpi1 Tpm1 Tpm2 Tpm3 Tpm4
Tpo Tpp2 Tppp Tppp2 Tppp3 Tpr Tpra1 Tprkb Tprn Tpst1 Tpst2 Tpte Tpx2 Tra2a Tra2b Trabd Traf2 Traf3 Traf4 Traf5 Traf6 Traf7 Trafd1 Traj13 Traj17
Traj18 Traj22 Traj33 Traj34 Traj39 Traj44 Traj45 Traj46 Traj47 Traj52 Traj56 Traj57 Traj59 Traj9 Trak2 Tram1 Trank1 Trap1 Trappc1 Trappc11 Trappc13 Trappc14 Trappc2b Trappc4 Trappc5
Trappc6a Trappc8 Trav2 Trav3-1 Trbv16 Trbv21 Trdv2-2 Trem1 Trem3 Trf Trgc3 Trgv6 Triap1 Trib1 Trib2 Trim13 Trim17 Trim2 Trim23 Trim24 Trim26 Trim28 Trim3 Trim30b Trim30c
Trim30d Trim31 Trim32 Trim35 Trim36 Trim37 Trim39 Trim40 Trim41 Trim44 Trim45 Trim52 Trim59 Trim67 Trim68 Trim72 Trim80 Trip10 Trip11 Trip12 Trip13 Trip4 Triqk Trit1 Trmo
Trmt1 Trmt10a Trmt10b Trmt11 Trmt112 Trmt13 Trmt1l Trmt2a Trmt6 Trnau1ap Trnt1 Tro Troap Trp53bp1 Trp53rka Trp53rkb Trp53tg5 Trpc3 Trpc4ap Trpc7 Trpd52l3 Trpm1 Trpm2 Trpm7 Trpv2
Trpv6 Trrap Trub1 Trub2 Tsacc Tsc1 Tsc22d1 Tsen15 Tsen2 Tsen34 Tsen54 Tsfm Tsg101 Tshb Tsks Tsku Tslp Tsnax Tsnaxip1 Tspan11 Tspan13 Tspan17 Tspan3 Tspan32 Tspan6
Tspan9 Tspoap1 Tspyl1 Tspyl2 Tspyl4 Tspyl5 Tsr1 Tsr3 Tssc4 Tssk1b Tssk3 Tssk6 Tstd2 Tstd3 Ttbk1 Ttbk2 Ttc12 Ttc13 Ttc16 Ttc17 Ttc19 Ttc21a Ttc21b Ttc23 Ttc24
Ttc27 Ttc28 Ttc29 Ttc3 Ttc32 Ttc33 Ttc39b Ttc39d Ttc4 Ttc41 Ttc5 Ttc7 Ttc9 Ttc9c Ttf1 Ttf2 Tti1 Tti2 Ttll1 Ttll11 Ttll12 Ttll13 Ttll2 Ttll4 Ttll5
Ttll7 Ttn Ttpal Ttyh1 Ttyh3 Tuba1a Tuba1b Tubb4b Tubb5 Tubd1 Tube1 Tubg1 Tubgcp3 Tubgcp4 Tubgcp5 Tubgcp6 Tufm Tulp1 Tulp2 Tulp3 Tulp4 Tusc1 Tusc2 Tut4 Tut7
Tvp23b Twf1 Twnk Txlna Txn2 Txndc11 Txndc12 Txndc16 Txndc9 Txnip Txnl1 Txnl4a Tyk2 Tymp Tyrobp Tyw1 Tyw2 Tyw3 Tyw5 Tzmp1 U2af1 U2af1l4 U2af2 U2surp Uap1
Uba1 Uba2 Uba3 Uba5 Uba52 Uba6 Uba7 Ubac1 Ubac2 Ubald1 Ubald2 Ubap1 Ubap2 Ubap2l Ubash3b Ubb Ubc Ube2a Ube2b Ube2c Ube2d2b Ube2d3 Ube2dnl1 Ube2e1 Ube2f
Ube2h Ube2i Ube2j2 Ube2k Ube2l3 Ube2l6 Ube2m Ube2n Ube2o Ube2q1 Ube2r2 Ube2s Ube2u Ube2v1 Ube2w Ube2z Ube3a Ube3c Ube3d Ube4a Ube4b Ubfd1 Ubiad1 Ubl4b Ubl7
Ublcp1 Ubn1 Ubn2 Ubqln1 Ubr1 Ubr2 Ubr3 Ubr4 Ubr5 Ubr7 Ubtd1 Ubxn1 Ubxn11 Ubxn2a Ubxn2b Ubxn6 Ubxn7 Ubxn8 Uchl5 Uck1 Uck2 Uckl1 Ucma Ucp2 Ucp3
Ufd1 Ufl1 Ufsp1 Ufsp2 Uggt1 Uggt2 Ugp2 Ugt2b36 Ugt2b5 Ugt3a1 Uhmk1 Uhrf1 Uhrf2 Uimc1 Ulk1 Ulk2 Umad1 Unc119 Unc119b Unc13a Unc13b Unc45a Unc45b Unc50 Unc5a
Unc5b Unc79 Uncx Ung Unk Upf1 Upf2 Upk1a Upp1 Uqcc1 Uqcc3 Uqcc4 Uqcr11 Uqcrb Uqcrc1 Uqcrfs1 Uqcrh Uqcrq Urad Urb1 Urgcp Urm1 Uroc1 Urod Uros
Usb1 Use1 Usf2 Usf3 Ush1g Ushbp1 Uso1 Usp1 Usp10 Usp13 Usp14 Usp16 Usp19 Usp2 Usp20 Usp22 Usp26 Usp28 Usp29 Usp3 Usp30 Usp31 Usp32 Usp33 Usp34
Usp35 Usp36 Usp37 Usp38 Usp39 Usp4 Usp42 Usp43 Usp45 Usp48 Usp5 Usp50 Usp53 Usp8 Usp9x Uspl1 Ust Utp14a Utp14b Utp18 Utp20 Utp25 Utp3 Utp6 Utrn
Uty Uvrag Uvssa Uxs1 Uxt Vac14 Vamp1 Vamp2 Vamp3 Vamp4 Vangl1 Vangl2 Vapa Vars1 Vars2 Vash2 Vasp Vav1 Vav2 Vbp1 Vcf1 Vcp Vcpip1 Vdac2 Vdr
Vegfa Veph1 Vezt Vgf Vgll1 Vgll4 Vhl Vim Vinac1 Vipas39 Virma Vkorc1 Vkorc1l1 Vldlr Vma12 Vma22 Vmac Vmn1r191 Vmn1r205 Vmn1r214 Vmn1r233 Vmn1r4 Vmn1r53 Vmn1r66 Vmn1r69
Vmn2r102 Vmn2r112 Vmn2r114 Vmn2r120 Vmn2r2 Vmn2r52 Vmn2r55 Vmn2r61 Vmn2r80 Vmo1 Vmp1 Vps11 Vps13d Vps16 Vps18 Vps25 Vps26a Vps26b Vps26c Vps28 Vps33a Vps33b Vps35l Vps36 Vps37b
Vps39 Vps41 Vps4a Vps4b Vps50 Vps51 Vps52 Vps53 Vps54 Vps72 Vps8 Vps9d1 Vrk1 Vrk2 Vrk3 Vrtn Vsig1 Vsig10l2 Vsig8 Vsir Vti1b Vwa3a Vwa5b1 Vwa8 Vwce
Vwde Vwf Wac Wapl Wars1 Washc2 Washc3 Washc4 Washc5 Wbp1 Wbp11 Wbp2 Wbp2nl Wbp4 Wdcp Wdfy1 Wdfy2 Wdfy3 Wdhd1 Wdpcp Wdr1 Wdr11 Wdr12 Wdr18 Wdr19
Wdr24 Wdr25 Wdr3 Wdr31 Wdr33 Wdr36 Wdr37 Wdr4 Wdr41 Wdr43 Wdr44 Wdr45 Wdr45b Wdr46 Wdr47 Wdr5 Wdr54 Wdr55 Wdr59 Wdr6 Wdr62 Wdr64 Wdr7 Wdr73 Wdr74
Wdr75 Wdr76 Wdr83 Wdr89 Wdr90 Wdtc1 Wee1 Wfdc15a Wfdc17 Wfdc3 Wfdc5 Wfs1 Whr1 Whrn Wipf1 Wipf3 Wipi1 Wipi2 Wiz Wls Wnk1 Wnk4 Wrap53 Wrap73 Wrn
Wsb1 Wtap Wwox Wwp1 Xiap Xirp1 Xkr5 Xkr6 Xkr8 Xlr4b Xndc1 Xntrpc Xpa Xpc Xpnpep1 Xpnpep3 Xpo1 Xpo4 Xpo6 Xpot Xpr1 Xrcc1 Xrcc2 Xrcc3 Xrcc4
Xrcc6 Xrn1 Xrn2 Xrra1 Xtbd1 Xxylt1 Xylb Yap1 Yars1 Yars2 Ybey Ybx1 Ybx2 Ybx3 Ydjc Yeats2 Yeats4 Yif1a Yipf2 Yipf3 Yipf5 Yipf7 Yju2 Yju2b Ykt6
Ylpm1 Yme1l1 Yod1 Ypel2 Ypel3 Ypel5 Ythdc1 Ythdf1 Ythdf2 Ythdf3 Ywhab Ywhag Ywhah Ywhaq Yy1 Yy2 Zan Zap70 Zar1 Zar1l Zbed3 Zbed4 Zbed6 Zbtb11 Zbtb12
Zbtb17 Zbtb18 Zbtb20 Zbtb22 Zbtb24 Zbtb26 Zbtb3 Zbtb32 Zbtb34 Zbtb35 Zbtb38 Zbtb40 Zbtb43 Zbtb44 Zbtb48 Zbtb49 Zbtb5 Zbtb7a Zbtb7b Zbtb7c Zbtb8b Zbtb8os Zbtb9 Zc2hc1a Zc3h10
Zc3h11a Zc3h12d Zc3h13 Zc3h15 Zc3h18 Zc3h3 Zc3h6 Zc3h7a Zc3hc1 Zc4h2 Zcchc10 Zcchc14 Zcchc17 Zcchc2 Zcchc24 Zcchc3 Zcchc4 Zcchc7 Zcchc8 Zcwpw1 Zdhhc11 Zdhhc13 Zdhhc15 Zdhhc18 Zdhhc19
Zdhhc2 Zdhhc24 Zdhhc5 Zdhhc7 Zeb1 Zeb2 Zer1 Zfand1 Zfand2a Zfand3 Zfand4 Zfand6 Zfas1 Zfc3h1 Zfp1 Zfp1000 Zfp1004 Zfp101 Zfp113 Zfp114 Zfp119a Zfp119b Zfp12 Zfp128 Zfp13
Zfp141 Zfp142 Zfp143 Zfp146 Zfp148 Zfp157 Zfp160 Zfp180 Zfp182 Zfp184 Zfp189 Zfp2 Zfp207 Zfp212 Zfp217 Zfp219 Zfp229 Zfp235 Zfp24 Zfp248 Zfp260 Zfp263 Zfp267 Zfp27 Zfp273
Zfp276 Zfp28 Zfp280b Zfp280d Zfp281 Zfp282 Zfp286 Zfp287 Zfp296 Zfp30 Zfp316 Zfp318 Zfp319 Zfp326 Zfp329 Zfp346 Zfp352 Zfp354a Zfp354c Zfp36 Zfp362 Zfp365 Zfp367 Zfp36l2 Zfp37
Zfp382 Zfp383 Zfp384 Zfp385b Zfp386 Zfp39 Zfp395 Zfp397 Zfp398 Zfp407 Zfp41 Zfp422 Zfp426 Zfp429 Zfp438 Zfp444 Zfp446 Zfp472 Zfp512b Zfp513 Zfp516 Zfp518a Zfp526 Zfp53 Zfp54
Zfp558 Zfp560 Zfp566 Zfp568 Zfp574 Zfp580 Zfp583 Zfp597 Zfp605 Zfp606 Zfp607b Zfp609 Zfp61 Zfp617 Zfp622 Zfp623 Zfp628 Zfp629 Zfp637 Zfp638 Zfp639 Zfp644 Zfp646 Zfp65 Zfp652
Zfp653 Zfp654 Zfp658 Zfp661 Zfp664 Zfp668 Zfp672 Zfp677 Zfp68 Zfp687 Zfp689 Zfp691 Zfp696 Zfp7 Zfp703 Zfp704 Zfp707 Zfp708 Zfp709 Zfp711 Zfp719 Zfp74 Zfp740 Zfp746 Zfp747
Zfp747l1 Zfp748 Zfp759 Zfp760 Zfp770 Zfp771 Zfp772 Zfp775 Zfp780b Zfp781a Zfp784 Zfp787 Zfp788 Zfp799 Zfp800 Zfp809 Zfp81 Zfp811 Zfp819 Zfp82 Zfp827 Zfp839 Zfp84 Zfp846 Zfp85
Zfp850 Zfp853 Zfp866 Zfp867 Zfp868 Zfp871 Zfp874a Zfp874b Zfp879 Zfp90 Zfp91 Zfp92 Zfp933 Zfp935 Zfp936 Zfp940 Zfp949 Zfp951 Zfp952 Zfp953 Zfp956 Zfp958 Zfp959 Zfp960 Zfp961
Zfp974 Zfp976 Zfp977 Zfp984 Zfp995 Zfp998 Zfpl1 Zfpm1 Zfr Zfr2 Zfy2 Zfyve1 Zfyve16 Zfyve21 Zfyve26 Zfyve28 Zgrf1 Zhx3 Zic1 Zic4 Zim1 Zkscan1 Zkscan14 Zkscan16 Zkscan2
Zkscan4 Zkscan5 Zkscan7 Zkscan8 Zmat1 Zmat2 Zmat3 Zmiz1 Zmiz2 Zmpste24 Zmym1 Zmym3 Zmym4 Zmym6 Zmynd10 Zmynd11 Zmynd15 Zmynd19 Zmynd8 Znfx1 Zng1 Znhit1 Znhit2 Znrd2 Znrf1
Znrf2 Znrf3 Znrf4 Zpbp Zpbp2 Zpr1 Zranb1 Zranb2 Zranb3 Zrsr2-ps1 Zscan10 Zscan12 Zscan2 Zscan20 Zscan22 Zscan25 Zscan29 Zswim2 Zswim3 Zswim4 Zswim5 Zswim6 Zswim7 Zswim8 Zswim9
Zup1 Zw10 Zwint Zyg11b Zzz3

Transcription factor: Anpep (alanyl aminopeptidase, membrane)
